Organism: Danio rerio
Source: Alliance of Genome Resources disease annotations
Evidence codes: IEA electronic annotation

Associated genes (1):
- znf408 (zinc finger protein 408): implicated via orthology, IEA based on ZNF408 (Hsa)

Disease: exudative vitreoretinopathy 6
An exudative vitreoretinopathy that has material basis in heterozygous mutation in the ZNF408 gene on chromosome 11p11.2.
Identifier: DOID:0111410
Synonyms: EVR6
Parent terms: is a exudative vitreoretinopathy; is a autosomal dominant disease
